ICD10:Q0
Homo sapiens, DISEASES (Jensen lab), knowledge channel; confidence from 1 to 5

Genes annotated directly: confidence 4, UniProtKB-KW (34):
ANKLE2, BUB1, CDK6, CDON, CENPE, CEP135, CIT, CNOT1, COPB2, CTU2, FGFR1, KIF14, LMNB1, LMNB2, MFSD2A, NCAPD2, NCAPD3, NCAPH, NUP37, PCDH12, PDCD6IP, PHC1, PLCH1, PNKP, PRUNE1,
QARS1, RRP7A, SASS6, STAG2, TCF4, TRAPPC14, TUBGCP4, WDFY3, ZNF335

Genes annotated directly: confidence 5, MedlinePlus | confidence 4, UniProtKB-KW (14):
ZIC2, ASPM, SIX3, CEP152, GLI2, WDR62, CDK5RAP2, CPAP, STIL, KNL1, SHH, PTCH1, TGIF1, MCPH1

Genes annotated directly: confidence 5, MedlinePlus (9):
CRIPTO, DISP1, FGF8, FOXC1, FOXH1, MTHFR, NODAL, ZIC1, ZIC4
